Organism: Canis lupus familiaris
Source: Gene Ontology annotations
Aspect: biological process
Evidence codes: IBA biological aspect of ancestor; IEA electronic annotation; ISS sequence or structural similarity

Genes annotated directly (2):
- TFRC: involved in, IEA; ISS
- REP15 (RAB15 effector protein): involved in, IBA; IEA

Genes annotated directly: involved in, IEA (6):
ARHGAP1, B2M, CLTC, LMTK2, QTRT1, TFR2

GO term: transferrin transport
The directed movement of transferrin into, out of or within a cell, or between cells, by means of some agent such as a transporter or pore.
Identifier: GO:0033572
Synonyms: melanotransferrin transport
Parent terms: is a iron ion transport; is a protein transport
